OLIG1 (oligodendrocyte transcription factor 1)
Homo sapiens, DoRothEA, low-confidence levels D and E

Confidence scale: A (highest, curated) to E (lowest, predicted from motifs or co-expression)

Confidence E, positive mode of regulation (414):
KIF1A, SIPA1, CHMP3, TUBB4A, IFT57, CAMK2A, USP34, RAB26, SLC24A2, UGT1A5, ETNPPL, SLC36A1, MFN1, IL17F, MBNL2, RGS7, C18orf54, ARID4B, BRWD1, WDPCP, IQGAP2, ZNF106, CR2, PIEZO2, DEFB107B,
TRIM51, SEZ6, PKP2, ZFP36L1, ADGRB3, PDYN, OLIG2, SOX8, SLC1A2, MFF, CFAP69, KRT28, LRRC74A, FAM162A, CDC14A, MRPL19, HPCAL4, PLEKHB1, SLC45A4, POMP, VRK2, KDM7A, PMP2, BABAM2, BOC,
CD3G, RABGGTB, RANGAP1, ANKRD17, FRG2C, MYO18B, MOBP, HBA1, SCRT1, GAD2, FTHL17, APRG1, ZKSCAN7, OR4S1, ZDHHC7, DHX38, OVCH2, CDK5R2, NEUROD1, FASTKD2, RAB41, STMN2, FSTL5, ICA1L, AKR1D1,
SLC24A5, FAM193B, FAM163B, PLEKHB2, BNIP3L, DSG1, LPO, TAF7L, HPCA, KCNJ4, COL21A1, TIMMDC1, NRSN1, KIF5A, IGSF21, MED15, SLC12A5, PTPRN, MLC1, OR5J2, NUP50, BEND7, ATP6V1B2, CCDC112, MAPT,
GABRG1, FAM227B, ZYG11B, KIAA0319, SYT4, ROBO2, GABRA1, CNTN2, CYP2D7, SOWAHA, NKX2-2, ERMN, ELMO2, HELZ, STK31, CAST, LHX2, PFKFB1, SHROOM2, ATF7IP, GRB14, SPTY2D1, GASK1B, SLAIN1, RAP1GAP,
TLK1, TCEANC, CPLX2, SCAPER, MYH15, ALS2CL, ACACA, RPTN, THPO, CCDC150, VSTM1, TTC21B, NFRKB, NLRP4, IKZF4, POU3F4, POLN, CEND1, CC2D1B, PLPPR5, GABRG2, ZNF260, MAP2, DDN, TECRL,
DMD, GRIA2, MEI1, AASDHPPT, USP40, ASCL4, NREP, HAS1, SLCO1A2, RADX, LGALS9, CA10, CTNND2, LGALS9C, CD6, COQ5, SYT5, AKR1C3, TSBP1, CCDC91, GRIN1, NAV2, RNF220, PADI2, YLPM1,
GABRA6, SYTL4, HADHB, MT3, SEPTIN3, ATXN3L, PDPN, PAQR6, ZNF678, JPH3, HCN2, CDYL, CAMKV, GABRA5, IFI6, CNTNAP4, HNF4G, SEZ6L, PLA1A, PALMD, OPALIN, DGAT2L6, ATP1A3, PACRG, ANKAR,
NCAN, STX6, DHX37, CFAP70, SLC26A7, ADCY8, CELF3, CLK4, RIN1, ACAD11, DPYSL5, NUP93, DAD1, CUL1, RPH3A, ALDH1A2, CCDC140, SPINT3, RFX7, GOLGB1, TRMT1L, JAKMIP3, UBAC2, KLHL2, DDX4,
TOP2B, LGALS9B, FAIM2, MAG, C19orf47, ADAM32, MDH1B, NLRC5, CSMD3, FBXL16, HOXA9, MYBPC3, FYN, OR7A10, GNG3, ZBTB20, MRLN, RAB24, SIK3, FABP7, SIKE1, ZNF280C, STAR, PARP14, PRL,
AACS, FRMPD2, MPPED1, MRAS, EMB, FUT9, VSTM2A, MBP, NR2E1, ST8SIA3, NLRC4, MELK, HTR2C, LAIR1, GRM4, SOHLH1, RGS21, CASKIN1, CYP2D6, ARPP21, PLS3, MTUS1, TAGLN3, RBBP5, LRCH3,
CUL4B, CLLU1, FMN2, ZDHHC22, TMEM45A, MARCHF11, PPT1, TMPRSS2, ARHGAP42, ELFN2, KCNJ9, AXIN2, ABCA5, SUMF2, FHL5, HS3ST4, LCP1, CERKL, PRRT3, GFAP, SERPINB11, OTC, MROH9, KCNJ10, KCNQ2,
SLC17A7, CTNNA2, DIRAS2, SLC25A30, ORC3, PCGF5, EPB41, ZNF189, FBF1, CALY, CELF5, CSRNP3, ZNF547, ATP2B2, BTNL8, EIF4G3, NSUN6, SYNPR, GNG2, SLC4A8, CRACD, HRH3, ADGRL3, CXorf51B, ZNF827,
MOG, SHISA5, BCAN, SCN11A, PLP1, MCMDC2, BID, ELAVL3, UTP15, ZIC4, PCLO, PRKCG, GPR19, FAM229B, NEBL, IDE, POU3F3, PLPPR1, SNCB, SYNE2, BFAR, ACSM1, SLC6A11, TLR3, MIR9-1HG,
CREG2, NEFM, ARSB, INIP, ERGIC1, NEFL, EPHX4, CALN1, PPARGC1B, BCAS1, RASGRF1, NTSR2, TP53I11, MANSC1, GZMK, NDST1, NKAIN4, VSTM2B, FAM149A, TJP2, AK5, VSNL1, CDH2, TOX2, SLC6A13,
ANKHD1, C7orf33, FAP, CRAT, ZIC2, SIGLECL1, TAL2, UPF2, UBA5, CMTM7, CYB561A3, KDM4E, RAPGEF4, PCNX4, MMD2, ERI3, CACNG3, TADA2A, MPDZ, SPOCK3, MIX23, AMER2, KIFC1, NCOA4, APOL5,
TSHZ2, IL18RAP, MCTS1, NEUROD2, SST, CACNG7, FBXO4, PACS1, INA, HGD, TNN, NDUFS1, TRAPPC6B, OR8H1
